Organism: Homo sapiens
Source: Probes & Drugs

Targets (21):
- GHSR (growth hormone secretagogue receptor): biochemical pActivity 4.54
- GABRE (gamma-aminobutyric acid type A receptor subunit epsilon): positive allosteric modulator; biochemical pActivity 8.77; drug target
- GABRG1 (gamma-aminobutyric acid type A receptor subunit gamma1): positive allosteric modulator; biochemical pActivity 8.77; drug target
- GABRA4 (gamma-aminobutyric acid type A receptor subunit alpha4): positive allosteric modulator; biochemical pActivity 8.77; drug target
- GABRA3 (gamma-aminobutyric acid type A receptor subunit alpha3): allosteric modulator; biochemical pActivity 7.8
- GABRQ (gamma-aminobutyric acid type A receptor subunit theta): positive allosteric modulator; biochemical pActivity 8.77; drug target
- OPRK1 (opioid receptor kappa 1): biochemical pActivity 5.2
- GABRG2 (gamma-aminobutyric acid type A receptor subunit gamma2): biochemical pActivity 8.68
- GABRD (gamma-aminobutyric acid type A receptor subunit delta): positive allosteric modulator; biochemical pActivity 8.77; drug target
- GABRP (gamma-aminobutyric acid type A receptor subunit pi): positive allosteric modulator; biochemical pActivity 8.77; drug target
- TSPO (translocator protein): agonist
- GABRB3 (gamma-aminobutyric acid type A receptor subunit beta3): biochemical pActivity 8.68
- GABRB2 (gamma-aminobutyric acid type A receptor subunit beta2): biochemical pActivity 8.68
- CCKBR (cholecystokinin B receptor): biochemical pActivity 4.29
- GABRB1 (gamma-aminobutyric acid type A receptor subunit beta1): positive allosteric modulator; biochemical pActivity 8.77; drug target
- GABRA1 (gamma-aminobutyric acid type A receptor subunit alpha1): allosteric modulator; biochemical pActivity 8.28
- GABRA5 (gamma-aminobutyric acid type A receptor subunit alpha5): biochemical pActivity 8.68
- GABRA6 (gamma-aminobutyric acid type A receptor subunit alpha6): positive allosteric modulator; biochemical pActivity 8.77; drug target
- MC3R (melanocortin 3 receptor): biochemical pActivity 4.73
- GABRG3 (gamma-aminobutyric acid type A receptor subunit gamma3): positive allosteric modulator; biochemical pActivity 8.77; drug target
- GABRA2 (gamma-aminobutyric acid type A receptor subunit alpha2): allosteric modulator; biochemical pActivity 8.28

Compound: FLUNITRAZEPAM
